kyphosis
Mus musculus (genes given as human orthologs), Harmonizome dataset IMPC Knockout Mouse Phenotypes

Exaggerated anterior convexity of the thoracic vertebral column. (Human Phenotype Ontology, HP_0002808)

Set type: phenotype
Association: gene-phenotype associations from phenotyping studies of knockout mice
Measurement: association by various assays depending on phenotype

Genes (22):
RNF148, KCNV2, MFNG, PRSS54, KLHL1, PRSS21, WDR37, ARG2, SIK3, AK7, SLC20A2, CER1, TPTE2, ZC2HC1C, KRT72, TRAM2, CALB1, BBIP1, FGF14, ROPN1L, BMP6, FAM221A
